# Nobox (NOBOX oogenesis homeobox)

Organism: Mus musculus
Source: TFLink, small- and large-scale evidence

Targets (1):
Pou5f1
